Disease: No-Reflow Phenomenon
Species: Homo sapiens
Database: Rat Genome Database disease ontology annotations
Description: Markedly reduced or absent REPERFUSION in an infarct zone following the removal of an obstruction or constriction of an artery.
Identifier: DOID:9005527
Synonyms: Slow Flow Phenomenon
Parent terms: is a ischemia; is a myocardial infarction
Evidence codes: EXP inferred from experiment

Genes annotated directly (3):
- CDH5 (cadherin 5): EXP from CTD PMID:16824628
- JUP (junction plakoglobin): EXP from CTD PMID:16824628
- CTNNB1 (catenin beta 1): EXP from CTD PMID:16824628
